TBA (M55)
Homo sapiens, Blood transcription modules (Li and others, 2014)

Genes (12):
- PRKCD (protein kinase C delta)
- SPI1 (Spi-1 proto-oncogene)
- RASGRP4 (RAS guanyl releasing protein 4)
- RHOG (ras homolog family member G)
- LRP1 (LDL receptor related protein 1)
- RARA (retinoic acid receptor alpha)
- DOK3 (docking protein 3)
- ZYX (zyxin)
- MBOAT7 (membrane bound acylglycerophosphatidylinositol O-acyltransferase MBOAT7)
- CSF3R (colony stimulating factor 3 receptor)
- PDLIM7 (PDZ and LIM domain 7)
- GRINA (glutamate ionotropic receptor NMDA type subunit associated protein 1)
